pyruvate dehydrogenase phosphatase deficiency
Homo sapiens, GenCC gene-disease validity submissions

Identifier: MONDO:0012120

Genes (1):
- PDP1 (pyruvate dehydrogenase phosphatase catalytic subunit 1): moderate (autosomal recessive, Ambry Genetics); strong (autosomal recessive, Genomics England PanelApp); strong (autosomal recessive, Labcorp Genetics (formerly Invitae)) PMID:15855260 PMID:19184109; supportive (autosomal recessive, Orphanet) PMID:15855260; 1 more
